Organism: Homo sapiens
Source: Enrichr library GeDiPNet 2023
Set type: genes associated with a disease
Resource: http://gedipnet.bicnirrh.res.in/

Genes (31):
C4A CCR1 CTLA4 DNAH11 DNASE1 ERAP1 FAS FCGR2A FCGR2B HLA-B HLA-DPA1 HLA-DPB1 ICAM1 IL10 IL12A IL12A-AS1 IL1B IL23R IL6 KLRC4 MEFV NOD2 PRTN3 PTPN22 SELP
STAT4 TLR4 TNF TNFRSF1A TREX1 UBAC2

Gene list: Pleuritis
